# NEUROG2 (neurogenin 2)

Organism: Homo sapiens
Source: ChEA3, ARCHS4 co-expression library
Content: the 300 genes whose expression follows the factor's most closely across public RNA-seq samples

Co-expressed genes (300):
NHLH1 PCBP4 PKDCC NTRK1 PAMR1 IGFBPL1 AFAP1 NHLH2 GRM2 DBN1 RCOR2 MDGA1 MTRNR2L4 NKAIN1 DRD2 CHST8 PXDN TUBB3 MFAP4 SYT7 TSPAN9 IGDCC3 GALNT16 ASIC1 EBF3
CHRNA3 ATOH8 DLL3 NPR2 SH3PXD2A RHBDL3 P2RX3 PDLIM4 PRPH P3H1 PTK7 NEUROD4 ACLY SSBP3 XKR7 INSYN2B MICAL1 PALM2AKAP2 MTRNR2L6 FNDC5 EPHB2 GLCE INKA2 GPC2 PCOLCE
LZTS1 INSM1 ECM1 MCC ELAVL3 FKBP10 SEPTIN11 ZBTB18 ANTXR2 PTPRS RELL1 SEMA6B PPP1R17 CD248 KALRN HS6ST1 BPNT2 RBFOX2 NCS1 SHF DSEL LRRC17 MYO1B SSTR2 MARCKSL1
TLX3 PLXNA1 EMILIN1 RAB11FIP5 TP53I11 DPYSL4 FIGNL2 MTCL2 PRDM8 MYCL TAGLN3 APBA2 CRACD CAPN5 TMEM169 INSM2 GREB1L DDB1 GPSM1 MAP4K4 HECW2 RALGDS PBXIP1 NRP2 UNC5B
MIB1 THBS3 PLPPR3 LAYN PHF21B CRMP1 ADAMTS7 HAPLN4 FBXO10 ROBO1 CELF3 GLT8D2 SHOX2 BHLHE22 FBXL7 MMP2 MAGED1 ANGPTL2 TNFRSF10D NUMBL STMN3 LAMB1 CBFA2T2 KIF13A BTBD17
FOXF1 NEO1 BDKRB2 TCP11L1 PLD3 PDE5A CHD4 CAMKV SPSB4 MAP1A RHBDF1 YKT6 AKT1 CSNK1E MAP6 EBF2 SNN GTF3C1 NECAB3 COL10A1 COL13A1 MGAT5 ANKS1A INA CKAP4
FAM222A MPRIP ACAP3 HDLBP SDK1 CRYBG3 FSCN1 TLCD3B SHD GRK5 LOXL1 GLIS1 CLMP SDC2 TCF21 ULBP3 MAN2A1 TMEFF1 PDZRN3 TUBA1A COPG1 RTL8C BASP1 SCRN1 ZCCHC24
LDB1 VAV2 NFATC4 PRKG1 FAM171A1 TNFRSF19 MXD4 NGFR DPYSL3 KIRREL2 RAB26 PTPRU WIPI1 PDPK1 KCTD17 TTYH2 ROR2 MYT1 SLC16A2 P4HA2 FZD1 RASL11B RPRM GDI1 BCL7A
TSPAN5 TAC3 MTRNR2L8 KRTAP4-4 PHC2 HSPA12A TBC1D16 TUBB2B BRSK2 PDIA5 KLHL35 LRFN1 HK1 TEAD2 PTPRG POU3F2 ASS1 EFS RNF112 GPR153 TMEM158 NKX6-1 DPYSL5 PRSS12 PLLP
DISP3 ZNF106 ICAM5 KIF5C LRP12 NECAB2 SEMA6D NPTX1 DNAJB5 TSHZ3 TP53I3 LRCH2 NREP AGAP3 TMEM120B ABL1 TGFBI ITGA7 PLOD1 ELAVL4 DMRTA2 PCDHGB6 PHOX2B ELAVL2 PLXNA3
RBP1 NNAT TSPAN11 INSRR TRAF4 SPAG9 SEC61A1 KLHL25 DACH1 UBA1 TWF2 SPATS2L ARHGEF25 LIMD1 PRDM13 TECPR1 CKB TEAD1 RBM24 CAMSAP1 TRIM62 TFDP2 TMEM132A ACTR1A PLTP
ZNF462 ARK2C POU3F1 CCN4 PIK3R3 MAPK8IP1 STMN1 MRC2 EYA4 SIM1 TNPO1 ONECUT2 AUTS2 HES6 ARHGEF2 TCAF1 CELSR3 MLLT11 PCDHGB5 SHB GADD45A NES MAPK8IP3 TRIM3 ADD2
